Gene set: SERPINA1 Associated Pulmonary Emphysema
Species: Homo sapiens
Database: Enrichr library Elsevier Pathway Collection
Set type: genes taking part in a curated pathway
Resource: http://www.transgene.ru/disease-pathways/

Genes (11):
- CASP3 (caspase 3)
- CTSB (cathepsin B)
- CXCR1 (C-X-C motif chemokine receptor 1)
- ELANE (elastase, neutrophil expressed)
- ELN (elastin)
- FGF2 (fibroblast growth factor 2)
- FN1 (fibronectin 1)
- JMJD6 (jumonji domain containing 6, arginine demethylase and lysine hydroxylase)
- MMP2 (matrix metallopeptidase 2)
- SERPINA1 (serpin family A member 1)
- TGFB1 (transforming growth factor beta 1)
